# Fetal valproate syndrome

Organism: Homo sapiens
Source: Enrichr library Rare Diseases AutoRIF ARCHS4 Predictions
Set type: genes associated with a disease
Resource: https://amp.pharm.mssm.edu/geneshot/

Genes (200):
AARS1, AHCY, ALYREF, ARHGAP11A, AURKB, BUB1, BUB1B, C13orf42, CAD, CARM1, CCAR2, CCNB1, CCNF, CCT3, CCT6A, CCT7, CDC20, CDC25A, CDCA2, CDCA5, CDCA8, CEP55, CHAF1A, CHD4, CKAP5,
CLDN6, CNOT1, CSE1L, DAZAP1, DDB1, DHX37, DLGAP5, DNMT3B, E2F1, ECT2, EEF2, EIF3B, EIF4G1, EIF4H, EIF5A, ESPL1, ETF1, FOXM1, FZD7, G3BP1, G3BP2, GANAB, GARS1, GATAD2A, GCN1,
GPC4, GPR176, H2AX, HASPIN, HCFC1, HDGF, HIRA, HJURP, HMGA1, HMGB3, HNRNPA1, HNRNPA2B1, HNRNPA3, HNRNPAB, HNRNPC, HNRNPD, HNRNPF, HNRNPK, HNRNPL, HNRNPM, HNRNPU, HNRNPUL1, HSP90AB1, HSPA9, HSPD1,
HYOU1, ICMT, IGF2BP1, IGF2BP3, ILF3, INCENP, IPO5, IPO7, JPT2, KHDRBS1, KHSRP, KIF11, KIF20A, KIF23, KIF2C, KIF4A, KIFC1, KPNB1, LARP1, LIN28A, LMNB1, LMNB2, LRRC59, LRRK1, MCM2,
MCM3, MCM4, MELK, MLEC, MYBL2, NAA50, NACC1, NCAPD2, NCAPG, NCAPG2, NCAPH, NDC1, NONO, NPM3, NSD2, NT5DC2, NUP153, NUP205, PAICS, PARP1, PES1, PFAS, PGAM1, PHC1, PKM,
PLK1, PLK4, PODXL, POLD1, PPM1G, PPP1CC, PRC1, PRMT1, PRPF19, PRPS1, PRRC2A, PSMD2, PTBP1, PYCR1, RACGAP1, RAD23B, RANGAP1, RBM12, RBPMS2, RCC1, RCC2, RFWD3, RRAS2, RRM2, RUMY4,
SACK1D, SAE1, SENP3, SEPHS1, SERBP1, SHMT2, SKA3, SLC1A5, SLC39A7, SLC7A3, SMARCC1, SMARCD1, SMPD4, SPAG5, SPINDOC, SRSF1, SSRP1, STIP1, TACC3, TARS1, TEAD2, TEAD4, TENT5B, TKT, TMPO,
TOP1, TOP2A, TPX2, TRAF7, TRIM28, TRIM71, TSR1, TTK, TUBB, U2AF2, UBE2S, UBFD1, VARS1, VCL, VCP, VRTN, WDR1, WDR5, XPO1, XPO7, XPOT, XRCC5, YBX1, ZBTB12, ZSCAN10
